ZC2HC1A
Homo sapiens, miEAA, miRTarBase mature

microRNAs (9):
hsa-miR-1914-3p, hsa-miR-5194, hsa-miR-6809-3p, hsa-miR-4768-5p, hsa-miR-4753-3p, hsa-miR-6738-5p, hsa-miR-6873-5p, hsa-miR-6833-3p, hsa-miR-193b-5p
